Organism: Candida albicans SC5314
Source: Gene Ontology annotations
Aspect: biological process
Evidence codes: IMP mutant phenotype

Genes annotated directly (1):
- CWR1: acts upstream of or within, IMP PMID:39611854

Further genes annotated to more specific terms (26):
- ASC1 (40S ribosomal protein RACK1)
- CAALFM_C202930CA (uncharacterized protein)
- CAALFM_C210050WA (ubiquitin-specific protease)
- CAALFM_C603380WA (uncharacterized protein)
- CAALFM_C701270CA (uncharacterized protein)
- CDC28 (cyclin-dependent serine/threonine-protein kinase)
- CDC7 (serine/threonine protein kinase)
- DBF4 (protein serine/threonine kinase activating protein)
- ECM7 (Ecm7p)
- GCN4 (amino acid starvation-responsive transcription factor)
- HAP2 (Hap2p)
- HRR25 (serine/threonine protein kinase)
- HST3 (NAD-dependent histone deacetylase)
- OFD1 (oxidative DNA demethylase)
- PSY2 (Psy2p)
- PSY4
- PTP2 (tyrosine protein phosphatase)
- PTP3 (tyrosine protein phosphatase)
- RAD6 (E2 ubiquitin-conjugating protein)
- RGD1 (Rgd1p)
- RPS23A (40S ribosomal protein uS12)
- SEF1 (Sef1p)
- SSK1 (mitogen-activated protein kinase kinase kinase)
- TRX1 (thioredoxin)
- UBP6 (ubiquitin-specific protease)
- YPD1 (Ypd1p)

GO term: regulation of cellular response to stress
Any process that modulates the frequency, rate or extent of a cellular response to stress. Cellular response to stress is a change in state or activity of a cell (in terms of movement, secretion, enzyme production, gene expression, etc.) as a result of a stimulus indicating the organism is under stress. The stress is usually, but not necessarily, exogenous (e.g. temperature, humidity, ionizing radiation).
Identifier: GO:0080135
Parent terms: is a regulation of cellular process; is a regulation of response to stress
Regulates: regulates cellular response to stress
Child terms with annotated genes: regulation of DNA repair (5); regulation of stress-activated protein kinase signaling cascade (3); regulation of cellular response to oxidative stress (7); regulation of cellular response to iron ion starvation (1); regulation of cellular response to amino acid starvation (1); regulation of error-prone translesion synthesis (1); regulation of cellular response to glucose starvation (1); regulation of response to endoplasmic reticulum stress (1); regulation of DNA damage checkpoint (2); regulation of SREBP signaling pathway (4)
